Organism: Homo sapiens
Source: miEAA, NPInter mature

microRNAs (1):
- hsa-miR-30e-3p

microRNA set: RPIA
